Disease: Klippel-Feil syndrome
Species: Danio rerio
Database: Alliance of Genome Resources disease annotations
Description: A physical disorder that is characterized by abnormal segmentation of the vertebra during fetal development which results in fusion located in cervical vertebra.
Identifier: DOID:10426
Synonyms: autosomal dominant Klippel-Feil syndrome; autosomal recessive Klippel-Feil syndrome; cervical fusion syndrome; cervical vertebral fusion, autosomal dominant; Cervical vertebral fusion, autosomal recessive; congenital dystrophia brevicollis
Parent terms: is a spinal disease; is a physical disorder; is a dysostosis; is a syndrome; is a Musculoskeletal Abnormalities
Child terms with annotated genes: Klippel-Feil syndrome 1 (2); Klippel-Feil syndrome 2 (1); Klippel-Feil syndrome 3 (1)
Evidence codes: TAS traceable author statement

Associated genes (1):
- meox1 (mesenchyme homeobox 1): implicated, TAS (tm26) PMID:30277257

Further genes annotated to more specific terms (3):
gdf3, gdf6a, gdf6b
